Organism: Xenopus tropicalis
Source: Gene Ontology annotations
Aspect: cellular component
Evidence codes: IBA biological aspect of ancestor; IEA electronic annotation; ISS sequence or structural similarity

Genes annotated directly (3):
- kirrel1 (kirre like nephrin family adhesion molecule 1): located in, IEA | is active in, IBA
- magi1 (membrane associated guanylate kinase, WW and PDZ domain containing 1): located in, IEA | is active in, IBA
- grhl2 (grainyhead like transcription factor 2): located in, ISS

Genes annotated directly: located in, IEA (10):
- afdn
- cdh2 (cadherin 2)
- cdh4 (cadherin 4)
- ctnna1 (catenin alpha 1)
- ctnnb1 (catenin beta 1)
- jcad (junctional cadherin 5 associated)
- jup
- pals1 (protein associated with LIN7 1, MAGUK p55 family member)
- pard3 (par-3 family cell polarity regulator)
- vcl (vinculin)

Genes annotated directly: is active in, IBA (37):
adgrl3, alcam, bcam, cask, cdhr1, cdhr3, celsr1, des, frmd6, frs2, icam5, iglon5, igsf11, kirrel2, kirrel3, lims1, lin7a, lin7b, LOC101734172, LOC116407722, LOC549936, magi2, magi3, mcam, mpp1,
mpp7, nphs1, pals2, pdzd11, perp, pxn, rasip1, tgfb1i1, tmem47, usp53, vsig10, vsig10l2

Further genes annotated to more specific terms (204):
actn1, add1, aga, ahi1, ajap1, ajm1, amot, amotl1, amotl2, arhgap17, arhgef2, arvcf, cadm4, ccdc85a, ccdc85b, ccdc85c, ccn3, ccn4, cdh1, cdh10, cdh11, cdh12, cdh13, cdh15, cdh16,
cdh17, cdh18, cdh19, cdh20, cdh22, cdh24, cdh26, cdh3, cdh5, cdh6, cdh7, cdh8, cdh9, cdhr2, celsr2, celsr3, cgn, cgnl1, cldn1, cldn10, cldn10l, cldn11, cldn12, cldn14, cldn15,
cldn15.2, cldn16, cldn17, cldn17.3, cldn18, cldn19, cldn2, cldn22, cldn23, cldn24, cldn3, cldn34, cldn4, cldn5, cldn6, cldn6.2, cldn7, cldn8, cldn8.2, cldn8.3, cldn8.4, clmp, cntnap1, cntnap2, ctnna2,
ctnnd1, ctnnd2, cxadr, dchs2, dsc3, dsg1, dsg2, epb41l5, erbin, esam, ezr, f11r, fermt2, flcn, frmd4a, frmd4b, frmd5, gja1, gja10, gja3, gja4, gja4.2, gja5, gja7, gja8,
gja9, gjb1, gjb2, gjb3, gjb4, gjb7, gjc1, gjc2, gjd2, gjd3, gjd4, gje1, igsf5, jam2, jam3, kcna5, kifc2, klhl24, ldb3, limd1, lin7c, LOC100145115, LOC100485014, LOC100492058, LOC100492690,
LOC100492957, LOC100494762, LOC100496232, LOC101731682, LOC101733157, LOC101734565, LOC101735095, LOC116407569, LOC116410963, lrrc1, lrrc7, lsr, marveld2, MGC69466, mpdz, mpp4, msn, nectin1, nectin1l1, nectin1l2, nectin1l2.2, nectin1l2.3, nectin2, nectin3, nectin4,
nf2, nphp1, ocel1, ocel1.2, ocln, panx1, panx2, pard3b, pard6b, pard6g, patj, pcdh15, pdlim1, pdlim3, pdlim4, pdlim5, pgm5, pkp1, pkp2, pkp3, pkp4, plekha7, pnn, pof1b, popdc1,
ppl, rdx, scn5a, scrib, shroom1, shroom2, shroom3, shroom4, specc1l, ssx2ip, stard10, tbcd, tgfbr1, tjp1, tjp2, tjp3, tmem204, tnk2, traf4, tspan33, vapa, vasp, vezt, vsig8, wtip,
wwtr1, XB5805949, xirp1, yap1

GO term: cell-cell junction
A cell junction that forms a connection between two or more cells of an organism; excludes direct cytoplasmic intercellular bridges, such as ring canals in insects.
Identifier: GO:0005911
Synonyms: intercellular junction
Parent terms: is a anchoring junction
Child terms with annotated genes: adherens junction (108); gap junction (32); desmosome (12); paranodal junction (2); apical junction complex (92); cell-cell contact zone (12); intercellular canaliculus (2); tight junction (83)
